Gene list: regulation of germ cell proliferation (GO:1905936)
Species: Danio rerio
Database: FishEnrichr library GO Biological Process GeneRIF Predicted zscore
Set type: genes predicted for the term from their co-expression with genes already linked to it

Genes (72):
cep131, prok2, dnaaf4, mustn1a, get1, cdkn1ca, mespaa, bmp2a, crabp2a, rpl36, foxj1a, myod1, smad7, atf6, nphs1, bmp3, igfbp3, mkxa, pax6b, srgap2, abcc6a, ihhb, cfap53, smad9, dmrt1,
shhb, dlx5a, nkx6-2, odad3, fgfr3, amh, ift54, nog1, nkx3-2, sp7, fdx1b, scube1, en1a, ahi1, prp, kif17, wnt16, cdkl1, bbip1, sycp1, gar1, ift56, daw1, col10a1a, rhoab,
cetn4, entpd5a, dpy30, rasl11b, rad51, camk1db, drc4, dzip1l, slc2a10, cep72, cfap298, dnaaf11, ruvbl2, nmu, cyp11a1.2, map9, egf, col9a1b, sparc, ppp3ca, elocb, arl6
